# 24939-16-0 CTD 00001660

Organism: Homo sapiens
Source: Enrichr library DSigDB
Set type: genes related to a drug: targets, kinase assay hits, perturbation signatures and literature links
Resource: http://tanlab.ucdenver.edu/DSigDB/DSigDBv1.0/

Genes (22):
- ABCC1 (ATP binding cassette subfamily C member 1 (ABCC1 blood group))
- ABCC2 (ATP binding cassette subfamily C member 2)
- APP (amyloid beta precursor protein)
- DNMT1 (DNA methyltransferase 1)
- GCLM (glutamate-cysteine ligase modifier subunit)
- HMOX1 (heme oxygenase 1)
- MGAT3 (beta-1,4-mannosyl-glycoprotein 4-beta-N-acetylglucosaminyltransferase)
- MMP14 (matrix metallopeptidase 14)
- MMP2 (matrix metallopeptidase 2)
- MMP9 (matrix metallopeptidase 9)
- NQO1 (NAD(P)H quinone dehydrogenase 1)
- PLAU (plasminogen activator, urokinase)
- PPARG (peroxisome proliferator activated receptor gamma)
- SMAD2 (SMAD family member 2)
- SMAD3 (SMAD family member 3)
- STK33 (serine/threonine kinase 33)
- TIMP2 (TIMP metallopeptidase inhibitor 2)
- TLR2 (toll like receptor 2)
- TLR3 (toll like receptor 3)
- TLR4 (toll like receptor 4)
- VDR (vitamin D receptor)
- WT1 (WT1 transcription factor)
